positive regulation of DNA-templated transcription (GO:0045893)
Sus scrofa, miEAA, GO Annotations indirect mature

microRNAs (1):
ssc-miR-130b-3p
